Set: MP:0001570 abnormal circulating enzyme level
Species: Mus musculus
Database: Enrichr library MGI Mammalian Phenotype 2017
Set type: genes associated with a phenotype

Genes (19):
- Abcb4 (ATP-binding cassette, sub-family B member 4)
- Acad8 (acyl-Coenzyme A dehydrogenase family, member 8)
- Ank (progressive ankylosis)
- Bpnt1 (3'(2'), 5'-bisphosphate nucleotidase 1)
- Col18a1 (collagen, type XVIII, alpha 1)
- Gga1 (golgi associated, gamma adaptin ear containing, ARF binding protein 1)
- Gga3 (golgi associated, gamma adaptin ear containing, ARF binding protein 3)
- Gnptab (N-acetylglucosamine-1-phosphate transferase, alpha and beta subunits)
- Idua (iduronidase, alpha-L)
- Il10 (interleukin 10)
- Mdk (midkine)
- Mfng (MFNG O-fucosylpeptide 3-beta-N-acetylglucosaminyltransferase)
- Mir122 (microRNA 122)
- Ncor2 (nuclear receptor co-repressor 2)
- Ofcc1 (orofacial cleft 1 candidate 1)
- Ptn (pleiotrophin)
- Tlr4 (toll-like receptor 4)
- Tmbim1 (transmembrane BAX inhibitor motif containing 1)
- Wwox (WW domain-containing oxidoreductase)
